# oxygen sensor activity (GO:0019826)

Organism: Homo sapiens
Source: miEAA, GO Annotations indirect mature

microRNAs (101):
hsa-let-7a-5p, hsa-let-7e-5p, hsa-miR-106b-5p, hsa-miR-1224-3p, hsa-miR-1238-3p, hsa-miR-125a-3p, hsa-miR-1295b-5p, hsa-miR-1301-3p, hsa-miR-130b-3p, hsa-miR-136-5p, hsa-miR-145-5p, hsa-miR-148b-3p, hsa-miR-150-5p, hsa-miR-16-5p, hsa-miR-17-5p, hsa-miR-182-3p, hsa-miR-1825, hsa-miR-1912-3p, hsa-miR-193b-3p, hsa-miR-199a-5p, hsa-miR-199b-5p, hsa-miR-19b-3p, hsa-miR-205-5p, hsa-miR-20a-5p, hsa-miR-20b-5p,
hsa-miR-23b-3p, hsa-miR-24-1-5p, hsa-miR-296-3p, hsa-miR-31-5p, hsa-miR-3138, hsa-miR-3140-3p, hsa-miR-3161, hsa-miR-3180-5p, hsa-miR-3187-3p, hsa-miR-3188, hsa-miR-3194-5p, hsa-miR-328-3p, hsa-miR-329-3p, hsa-miR-362-3p, hsa-miR-371a-5p, hsa-miR-371b-5p, hsa-miR-372-5p, hsa-miR-373-5p, hsa-miR-378a-5p, hsa-miR-3911, hsa-miR-3934-5p, hsa-miR-3941, hsa-miR-4251, hsa-miR-4267, hsa-miR-4302,
hsa-miR-4327, hsa-miR-4435, hsa-miR-4446-3p, hsa-miR-4474-5p, hsa-miR-4656, hsa-miR-4671-5p, hsa-miR-4695-3p, hsa-miR-4701-5p, hsa-miR-4757-3p, hsa-miR-4800-5p, hsa-miR-500a-3p, hsa-miR-500b-3p, hsa-miR-5193, hsa-miR-5195-3p, hsa-miR-5195-5p, hsa-miR-519d-3p, hsa-miR-548s, hsa-miR-580-3p, hsa-miR-587, hsa-miR-588, hsa-miR-599, hsa-miR-603, hsa-miR-616-5p, hsa-miR-640, hsa-miR-648,
hsa-miR-6512-3p, hsa-miR-670-3p, hsa-miR-6720-5p, hsa-miR-6749-3p, hsa-miR-6778-3p, hsa-miR-6787-3p, hsa-miR-6790-3p, hsa-miR-6791-3p, hsa-miR-6816-3p, hsa-miR-6821-3p, hsa-miR-6829-3p, hsa-miR-6836-3p, hsa-miR-6849-3p, hsa-miR-6858-3p, hsa-miR-6890-3p, hsa-miR-764, hsa-miR-7977, hsa-miR-8064, hsa-miR-8080, hsa-miR-8485, hsa-miR-9-5p, hsa-miR-92a-3p, hsa-miR-93-5p, hsa-miR-940, hsa-miR-99a-5p,
hsa-miR-99b-5p
